microRNA set: cytidine deamination (GO:0009972)
Species: Mus musculus
Database: miEAA, GO Annotations indirect mature

microRNAs (8):
mmu-miR-19b-3p mmu-miR-30b-5p mmu-miR-181b-5p mmu-miR-155-5p mmu-miR-692 mmu-miR-129-5p mmu-miR-149-5p mmu-miR-335-3p
